intercostal nerve
Mus musculus, Alliance of Genome Resources curated wild-type expression

Identifier: EMAPA:18227
Parent terms: is a spinal nerve
Aspect: anatomical structure

Genes expressed here (10):
- Dnm1 (dynamin 1): (TS25, immunohistochemistry) PMID:10398046; (TS23, immunohistochemistry) PMID:10398046; 2 more
- Nefh (neurofilament, heavy polypeptide): (TS25, immunohistochemistry) PMID:10398046; (TS22, immunohistochemistry) PMID:10398046; 2 more
- Nefm (neurofilament, medium polypeptide): (TS28, immunohistochemistry) PMID:14585981
- Sncg (synuclein, gamma): (TS28, immunohistochemistry) PMID:14585981
- Stx1a (syntaxin 1A (brain)): (TS22, immunohistochemistry) PMID:10398046; (TS28, immunohistochemistry) PMID:10398046; 2 more
- Sv2a (synaptic vesicle glycoprotein 2a): (TS25, immunohistochemistry) PMID:10398046; (TS23, immunohistochemistry) PMID:10398046; 3 more
- Sv2b (synaptic vesicle glycoprotein 2b): (TS23, immunohistochemistry) PMID:10398046; (TS28, immunohistochemistry) PMID:10398046; 2 more
- Sv2c (synaptic vesicle glycoprotein 2c): (TS23, immunohistochemistry) PMID:10398046; (TS22, immunohistochemistry) PMID:10398046; 2 more
- Syp (synaptophysin): (TS22, immunohistochemistry) PMID:10398046; (TS28, immunohistochemistry) PMID:10398046; 2 more
- Tubb3 (tubulin, beta 3 class III): (TS22, immunohistochemistry) PMID:30628891
